Organism: Candida albicans SC5314
Source: Gene Ontology annotations
Aspect: molecular function
Evidence codes: IBA biological aspect of ancestor

Genes annotated directly (1):
- ERG3 (C-5 sterol desaturase): enables, IBA

GO term: delta7-sterol 5(6)-desaturase activity
Catalysis of the reaction: a Delta(7)-sterol + 2 Fe(II)-[cytochrome b5] + O2 + 2 H+ = a Delta(5),Delta(7)-sterol + 2 Fe(III)-[cytochrome b5] + 2 H2O.
Identifier: GO:0050046
Synonyms: lathosterol oxidase activity
Parent terms: is a sterol desaturase activity
